paranasal sinus
Mus musculus, Alliance of Genome Resources curated wild-type expression

Identifier: EMAPA:35662
Parent terms: part of respiratory system
Child terms with annotated genes: ethmoid sinus (1); maxillary sinus (5)
Aspect: anatomical structure

Genes expressed here (3):
- Pkd2 (polycystin 2, transient receptor potential cation channel): (TS28, immunohistochemistry) PMID:10409293
- Evc2 (EvC ciliary complex subunit 2): (TS28, immunohistochemistry) PMID:27164562
- Foxj1 (forkhead box J1): (TS28, immunohistochemistry) PMID:10423398

Further genes annotated to more specific terms (4):
Rara, Fgfr2, Fgf10, Sox9
